# HLX (H2.0 like homeobox)

Organism: Homo sapiens
Source: ChEA3 tissue library, other lower GI
Content: genes co-expressed with the factor in samples of this tissue

Co-expressed genes (300):
AEBP1, CBX6, MRGPRF, MYL9, LIMS2, EHD2, PDLIM7, HSPB6, CTIF, PLPPR2, TGFB1, CDC42EP1, GLIS2, ZYX, TEAD3, FHL3, CD99L2, NEXN, CAVIN1, NFIX, DLGAP4, SDC3, MYADM, MEGF8, ARSI,
MFAP4, TSC22D4, WNT5B, PIP5K1C, SSC5D, BGN, TPM2, MEIS3, NCOR2, ACTN1, BCL9L, SRF, SCARF2, GRIN2D, TLE2, MAP1A, GRINA, COL5A1, ZBTB47, BCORL1, CAV1, SLC1A5, WIZ, MRC2, FBXL7,
TUBB6, EFEMP2, TP53I11, ANXA6, MXRA8, PLXNA1, SLC39A13, FBLN5, SLC16A2, LTBP3, HCFC1, GNAO1, GPC1, EHD1, AGPAT1, FOXO3B, CYB5R3, TGFB1I1, ZDHHC14, CIC, ABL1, GLI2, GNA12, PIK3R2, MICALL1,
AHDC1, MTSS2, PXDN, CNN2, CLIP3, ADGRA2, ACTA2, PCOLCE, EMILIN1, FKBP10, BMP4, DAPK3, PRR12, ZCCHC24, MEF2D, RASD2, ADAMTS7, SNAI3, VASN, NCKAP5L, ECE1, CLIP2, PLCD3, GPSM1, ARHGAP23,
CRTC3, NCS1, SHISA5, DBN1, MYPOP, RAVER1, VSTM2L, RNF216, ZNF503, BMP1, PSD, ZBTB4, RIN3, ZNF865, MMP2, MARVELD1, PBXIP1, ZNF777, SMTN, PRKACA, KANK2, ADGRE5, SERPINH1, GLMP, ASIC1,
EVI5L, IQSEC1, COLGALT1, IRF2BP1, MGRN1, FAIM2, PLD3, IGFBP4, HSPB7, ZNF358, MSRB3, SLC9A1, CDH13, LMOD1, TNRC18, RCN3, BIN1, COL6A1, FBLN1, SRPX, NLGN2, ARHGEF2, RUSC2, ANGPTL2, RASA3,
ZNF469, LYNX1, SEPTIN9, MAN2B1, TMEM200B, KCNMA1, SNX8, TRAF7, FEZ1, TAGLN, LLGL1, FSCN1, CUX1, TM9SF4, RAPGEF1, LRP1, MRTFA, PCGF2, CBS, PLBD2, ZFP36L1, SH3GL1, TSPAN9, CD248, FAM20C,
LITAF, SPEG, STK40, PPP1R18, COL6A2, STXBP1, C1QL1, MAP7D1, NDST1, MLLT1, CRTAP, CHPF2, SELENON, MARK4, CTB-50L17.10, SNPH, ZFAND3, IGFBP6, SOX12, FHL2, ULK1, ROR2, SLC12A4, SKI, MAMLD1,
TAB1, SPATS2L, RIPOR1, SCAF1, IRX2-DT, EPHB4, TNS1, PDK2, ARHGEF40, ZDHHC8, THBS2, KIF26A, LOXL2, TSHZ1, ERF, RARA, ADAM19, CIZ1, AXL, TSKU, TTYH3, ARHGAP6, PCDHGB6, FMOD, DAGLA,
COPZ2, SETD1B, VPS18, PTPN23, FBLIM1, TNFSF12, SIDT2, KHSRP, CHPF, ATN1, CD276, ARHGAP1, CALHM2, PACS1, TSPAN4, VEGFB, SESN2, GAA, NXN, B4GALT2, HS3ST3A1, FNDC4, ZNRF2P1, NINJ1, SH2D2A,
OLFML3, THRA, NRSN2, CLPTM1, SHISA4, C1QTNF5, CHST2, PTGFRN, NAB2, SLC22A17, LOXL1, SIGMAR1, CREB3L2, EFNB1, LTBP4, SZRD1, OLFML2A, TFE3, POMGNT2, CHERP, TWIST2, HDAC5, NID2, KLHL38, CD99,
TIMP2, PDLIM1, HOXC5, NECTIN2, CAMTA2, RAB7B, NHLRC1, CAPZB, JPH2, LDLR, KLHDC8B, SYDE1, APBB1, GPR176, MSC, GM2A, TMEM250, CARM1, PKN1, HTRA1, HS6ST1P1, EMD, AFAP1, PPM1F, ALKBH5
